GO term: molybdopterin-synthase sulfurtransferase activity
Species: Dictyostelium discoideum
Database: Gene Ontology annotations
Description: Catalysis of the reaction: [Molybdopterin-synthase sulfur-carrier protein]-Gly-Gly-AMP + [cysteine desulfurase]-S-sulfanyl-L-cysteine = AMP [molybdopterin-synthase sulfur-carrier protein]-Gly-NH-CH(2)-C(O)SH + cysteine desulfurase.
Identifier: GO:0061604
Parent terms: is a sulfurtransferase activity
Aspect: molecular function
Evidence codes: IEA electronic annotation; ISS sequence or structural similarity

Genes annotated directly (1):
- mocs3 (molybdenum cofactor synthesis 3): enables, IEA; ISS
